Organism: Drosophila melanogaster
Source: FlyEnrichr library GO Cellular Component 2018
Set type: genes annotated to a Gene Ontology cellular component

Genes (67):
- cid (centromere identifier)
- His2A:CG31618 (histone H2A)
- His2A:CG33808 (histone H2A)
- His2A:CG33814 (histone H2A)
- His2A:CG33817 (histone H2A)
- His2A:CG33820 (histone H2A)
- His2A:CG33823 (histone H2A)
- His2A:CG33826 (histone H2A)
- His2A:CG33829 (histone H2A)
- His2A:CG33832 (histone H2A)
- His2A:CG33835 (histone H2A)
- His2A:CG33838 (histone H2A)
- His2A:CG33841 (histone H2A)
- His2A:CG33844 (histone H2A)
- His2A:CG33847 (histone H2A)
- His2A:CG33850 (histone H2A)
- His2A:CG33853 (histone H2A)
- His2A:CG33856 (histone H2A)
- His2A:CG33859 (histone H2A)
- His2A:CG33862 (histone H2A)
- His2A:CG33865 (histone H2A)
- His2B:CG17949 (histone H2B)
- His2B:CG33868 (histone H2B)
- His2B:CG33870 (histone H2B)
- His2B:CG33872 (histone H2B)
- His2B:CG33874 (histone H2B)
- His2B:CG33876 (histone H2B)
- His2B:CG33878 (histone H2B)
- His2B:CG33880 (histone H2B)
- His2B:CG33882 (histone H2B)
- His2B:CG33884 (histone H2B)
- His2B:CG33886 (histone H2B)
- His2B:CG33888 (histone H2B)
- His2B:CG33890 (histone H2B)
- His2B:CG33892 (histone H2B)
- His2B:CG33894 (histone H2B)
- His2B:CG33896 (histone H2B)
- His2B:CG33898 (histone H2B)
- His2B:CG33900 (histone H2B)
- His2B:CG33902 (histone H2B)
- His2B:CG33904 (histone H2B)
- His2B:CG33906 (histone H2B)
- His2B:CG33908 (histone H2B)
- His2B:CG33910 (histone H2B)
- His3:CG31613 (histone H3)
- His3:CG33803 (histone H3)
- His3:CG33806 (histone H3)
- His3:CG33809 (histone H3)
- His3:CG33812 (histone H3)
- His3:CG33815 (histone H3)
- His3:CG33818 (histone H3)
- His3:CG33821 (histone H3)
- His3:CG33824 (histone H3)
- His3:CG33827 (histone H3)
- His3:CG33830 (histone H3)
- His3:CG33833 (histone H3)
- His3:CG33836 (histone H3)
- His3:CG33839 (histone H3)
- His3:CG33842 (histone H3)
- His3:CG33845 (histone H3)
- His3:CG33848 (histone H3)
- His3:CG33851 (histone H3)
- His3:CG33854 (histone H3)
- His3:CG33857 (histone H3)
- His3:CG33860 (histone H3)
- His3:CG33863 (histone H3)
- His3:CG33866 (histone H3)

Gene list: nuclear nucleosome (GO:0000788)
